Gene list: QUINPIROLE
Species: Homo sapiens
Database: Harmonizome dataset DGIdb Drug Targets 2026
Description: A pyrazoloquinoline that is (4aR,8aR)-4,4a,5,6,7,8,8a,9-octahydro-1H-pyrazolo[3,4-g]quinoline substituted by a propyl group at position 5. It acts as a dopamine agonist. (Chemical Entities of Biological Interest Ontology, CHEBI_75401)
Link: https://dgidb.org/results?searchType=drug&searchTerms=QUINPIROLE
Set type: drug
Association: protein-drug associations by data aggregation and curation
Measurement: association by data aggregation

Genes (10):
DRD2, DRD3, TDP1, DRD4, THRB, HTR2B, HTR2C, HTR1A, HTR2A, EHMT2
